Organism: Homo sapiens
Source: ChEA3 tissue library, fibroblast
Content: genes co-expressed with the factor in samples of this tissue

Co-expressed genes (300):
SYNDIG1L, CACNG7, FEZF1, ADRA2B, KCNQ2, CYP4F22, TMEM114, LARGE2, ZIC2, PRSS8, RP11-544M22.13, PHC1, TMEFF1, IGSF9B, EPHA8, DENND1C, PRR36, UNC5A, FAM163B, SYT3, N4BP3, KCNK5, COL26A1, PTPRZ1, WNK2,
CBLC, FGFBP3, CDH1, PCDH1, JPH4, EPHA1, LY6L, CGN, RIMS4, GRIK5, GLDC, TAFA4, SLC16A1, NECTIN1, NLGN4X, PRKCG, CLDN6, ALPL, ACTN3, HTR2C, SALL2, GPRIN2, LHX5, AP1M2, WSCD1,
CHGA, KIF21B, CBX2, KIRREL2, MAP7, SPINT1, SPTBN2, MAL2, MYCN, UGT3A2, TMEM151B, CACNA2D2, CACNG5, HCN4, CD24, SORL1, YBX2, CNMD, TMEM278, IQGAP2, MFSD6L, CYP2S1, IGSF21, GPC2, KLHDC7A,
CXADR, LSR, LRRN1, CELSR3, SINHCAF, LPCAT1, CHST4, HMX2, VANGL2, NKAIN1, CRYBG2, OPTC, JPH3, KDR, IGDCC3, GH2, GALNT17, CENPVL3, RCOR2, GDPD2, MMP25, KNDC1, GPR139, PRSS50, LHFPL4,
GAL3ST3, DSG2, CDH3, IGLON5, FGFR2, PODXL, CAMKV, P2RY1, HPN, GABRB3, F11R, RP11-216L13.16, CCDC88C, NOTCH1, LRIG1, NELL2, LCK, TMEM125, RNF44, AASS, CDK18, GPR25, HTR7, AKAP1, SLC7A8,
PLA2G3, MEX3A, POLR3G, GPC3, PALM3, TC2N, ERBB2, EPHX3, AIF1L, CACNA1B, LRATD2, FAM131B, GPC4, SEPHS1, SEMA5B, SBK1, UNC13A, SLC29A1, PROKR2, SEMA4D, ANO9, DDR1, ST6GALNAC3, RP11-392E22.3, SLC7A3,
TUNAR, ZSCAN10, FGFR4, DAZL, KDF1, LRRK1, LIN28A, ADCY5, ARHGAP45, GRID2, BHLHA9, ST14, PLPPR3, PROKR1, SYT6, STK26, FXYD6, CDS1, RAB11FIP4, GPR27, RP11-554D14.2, LINGO1, VRTN, HOOK1, PDZD4,
BNIP3P9, MBTD1, PROM1, SNRPN, IGSF9, NXPH2, TENT5B, HSD11B2, CRABP1, ZFP42, SCG3, TTC9, VWDE, DUSP16, TJP3, FRAS1, BEND4, AC243734.1, OLFM1, ATP1A3, ENTREP2, ADGRL2, RBM38, RIMS3, TMEM132B,
GLS2, CDC42BPG, JARID2, NIPSNAP1, PRSS45P, CRIP3, MEGF10, SEMG1, MSX2P1, JPH1, USP44, PHF21B, ANKRD34B, LRRC61, ST6GAL1, GABRA5, ADD2, ZDHHC22, NUP210, RP11-554D14.4, KCNG3, COL9A3, SSTR3, ADGRL1, GCNT2,
BTBD17, IGF2BP3, SPTSSB, IGFBP2, UGP2, CD300A, EPB41L4B, CLDN7, SMPDL3B, CAMSAP3, LRRC4B, SYT4, PSIP1, FOXD3, SCGB3A2, PALD1, PRKCB, ESRP1, RP5-862P8.2, CGNL1, FREM2, MAT1A, DCAF12L1, COBL, NRARP,
FZD3, PPM1E, TRIM71, PLEKHG4B, ANKRD24, CHST8, FAM169A, KIF26A, NFE2L3, ARVCF, PNMA3, SLC2A3, IGF2BP1, KLKB1, KDM1A, HAS3, CPVL, CACNA1H, AFDN, SNX10, CDX4, ATP8A1, TUBB2B, LIN28B, VASH2,
SOX13, EIF4E1B, TERF1, CRMP1, MYCLP1, KLHL23, BCL9, NBEAL2, TTLL12, EMX1, ARHGAP4, XKR7, SMO, AC018641.7, AQP4, PNLIPRP2, HMGCR, IGSF3, KIF1A, PRSS46P, ARFGEF3, PTPRD, ANOS1, PPFIA3, TCF3

Transcription factor: POU3F1 (POU class 3 homeobox 1)
